GO term: RNA transmembrane transporter activity
Species: Macaca mulatta
Database: Gene Ontology annotations
Description: Enables the transfer of RNA, ribonucleic acid, from one side of a membrane to the other.
Identifier: GO:0051033
Parent terms: is a nucleic acid transmembrane transporter activity
Aspect: molecular function
Evidence codes: IBA biological aspect of ancestor

Genes annotated directly (2):
- SIDT1 (SID1 transmembrane family member 1): enables, IBA
- SIDT2 (SID1 transmembrane family member 2): enables, IBA
